DTX3L (Homo sapiens): relations recorded in curated interaction databases

DTX3L interacts with ANTXR1 (BioGRID) [PMID 34285210]; APPL1 (BioGRID) [PMID 33961781]; AR (BioGRID) [PMID 34264286]; ATG16L1 (BioGRID) [PMID 37689310]; CCNF (BioGRID) [PMID 36114006]; CGAS (BioGRID) [PMID 30471916]; CLDN16 (HPRD) [PMID 12670957]; CUL3 (BioGRID) [PMID 35563538]; DNAJB11 (BioGRID) [PMID 30021884]; DTX1 (BioGRID/HPRD) [PMID 12670957]; DTX4 (BioGRID) [PMID 32937373]; ELAVL1 (BioGRID) [PMID 19322201]; EPB41L2 (BioGRID) [PMID 32937373]; ESR2 (BioGRID) [PMID 29509190]; G3BP1 (BioGRID) [PMID 26777405]; GLOD4 (BioGRID) [PMID 32937373]; H2AC4 (BioGRID) [PMID 35037691]; H2AC8 (BioGRID) [PMID 35037691]; H2AZ2 (BioGRID) [PMID 26479788]; H2BC11 (BioGRID) [PMID 26479788]; H4C1 (BioGRID) [PMID 19818714]; H4C11 (BioGRID) [PMID 19818714]; H4C12 (BioGRID) [PMID 19818714]; H4C13 (BioGRID) [PMID 19818714]; H4C14 (BioGRID) [PMID 19818714].
DTX3L interacts with H4C15 (BioGRID) [PMID 19818714]; H4C16 (BioGRID) [PMID 19818714]; H4C2 (BioGRID) [PMID 19818714]; H4C3 (BioGRID) [PMID 19818714]; H4C4 (BioGRID) [PMID 19818714]; H4C5 (BioGRID) [PMID 19818714]; H4C6 (BioGRID) [PMID 19818714]; H4C8 (BioGRID) [PMID 19818714]; H4C9 (BioGRID) [PMID 19818714]; HDAC2 (BioGRID) [PMID 30737378]; HGS (BioGRID) [PMID 24790097]; HNF4A (BIND) [PMID 14988562]; IFNGR1 (BioGRID) [PMID 24886089]; ITCH (BioGRID) [PMID 24790097]; JAK1 (BioGRID) [PMID 24886089]; JAK2 (BioGRID) [PMID 24886089]; LCN1 (BioGRID) [PMID 33961781]; MCM7 (IntAct) [PMID 23764002]; NCAPG (BioGRID) [PMID 26166704]; NLRP3 (BioGRID) [PMID 36706922]; NOTCH2 (BioGRID) [PMID 31854042]; NUDCD1 (IntAct) [PMID 29021621]; PARP1 (BioGRID) [PMID 23230272]; PARP14 (BioGRID) [PMID 24886089]; PARP9 (IntAct/BioGRID) [PMID 12670957, 24886089, 26479788, 28514442, 28525742, 32937373 and 3 more].
DTX3L interacts with PDLIM5 (BioGRID) [PMID 32737199]; PHF7 (IntAct/BioGRID) [PMID 22493164]; PPIB (IntAct/BioGRID) [PMID 30021884]; PRNP (BioGRID) [PMID 36543142]; PTPN23 (BioGRID) [PMID 34761192]; RBM43 (BioGRID) [PMID 33961781]; RNF111 (IntAct/BioGRID) [PMID 22493164]; RNF4 (BioGRID) [PMID 29180619]; RPA1 (BioGRID) [PMID 24332808]; RPA2 (BioGRID) [PMID 24332808]; RPA3 (BioGRID) [PMID 24332808]; SPG21 (IntAct/BioGRID) [PMID 25416956, 32296183]; STAM (BioGRID) [PMID 24790097]; STAT1 (BioGRID) [PMID 24886089, 26479788]; TRIM67 (BioGRID) [PMID 36215168]; TRIM9 (IntAct/BioGRID) [PMID 22493164]; UBE2D1 (IntAct/BioGRID/HPRD) [PMID 12670957, 19549727, 19818714, 35037691, 36197986]; UBE2D2 (IntAct/BioGRID/HPRD) [PMID 12670957, 19549727, 19818714]; UBE2D3 (IntAct/BioGRID/HPRD) [PMID 12670957, 19549727]; UBE2D4 (IntAct/BioGRID) [PMID 19549727]; UBE2E1 (IntAct/BioGRID) [PMID 19549727]; UBE2E2 (IntAct/BioGRID) [PMID 19549727]; UBE2E3 (IntAct/BioGRID) [PMID 19549727]; UBE2H (IntAct/BioGRID) [PMID 19549727]; UBE2I (IntAct/BioGRID) [PMID 19549727].
DTX3L interacts with UBE2K (IntAct/BioGRID) [PMID 19549727, 32814053]; UBE2R2 (IntAct/BioGRID) [PMID 19549727]; UBE2W (IntAct/BioGRID) [PMID 19549727]; UQCRFS1P1 (IntAct) [PMID 30021884].
DTX3L is in a complex with ITCH (CORUM) [PMID 24790097]; PARP9 (CORUM) [PMID 26479788]; STAT1 (CORUM) [PMID 26479788].